ACVR2B
Homo sapiens, miEAA, miRTarBase mature

microRNAs (88):
hsa-miR-4659a-3p hsa-miR-7157-5p hsa-miR-6749-3p hsa-miR-5087 hsa-miR-369-3p hsa-miR-576-5p hsa-miR-98-3p hsa-miR-374b-5p hsa-miR-203a-3p hsa-miR-6802-5p hsa-miR-5692c hsa-miR-5571-5p hsa-miR-770-5p hsa-miR-297 hsa-miR-4451 hsa-miR-6831-5p hsa-miR-101-3p hsa-miR-511-3p hsa-let-7b-3p hsa-miR-200c-3p hsa-miR-196b-5p hsa-miR-300 hsa-miR-134-3p hsa-miR-4464 hsa-miR-194-5p
hsa-miR-4326 hsa-miR-381-3p hsa-miR-1277-5p hsa-miR-6780a-3p hsa-miR-3127-3p hsa-miR-567 hsa-miR-221-3p hsa-miR-4712-5p hsa-miR-1304-5p hsa-miR-944 hsa-miR-6875-3p hsa-miR-29b-1-5p hsa-miR-548f-3p hsa-miR-192-5p hsa-miR-5582-3p hsa-miR-7114-5p hsa-miR-107 hsa-miR-548e-3p hsa-miR-374a-5p hsa-miR-361-3p hsa-miR-6881-3p hsa-miR-335-5p hsa-miR-4761-5p hsa-miR-4666a-3p hsa-miR-329-5p
hsa-miR-103a-3p hsa-miR-4263 hsa-miR-5011-5p hsa-miR-4799-5p hsa-miR-6756-3p hsa-miR-4748 hsa-miR-548az-3p hsa-miR-4659b-3p hsa-let-7a-3p hsa-let-7f-1-3p hsa-miR-6867-5p hsa-miR-5047 hsa-miR-2054 hsa-miR-190a-3p hsa-miR-6134 hsa-miR-215-5p hsa-miR-141-3p hsa-miR-4282 hsa-miR-196a-5p hsa-miR-3685 hsa-miR-545-5p hsa-miR-577 hsa-miR-126-3p hsa-miR-140-3p hsa-miR-1301-3p
hsa-miR-6509-5p hsa-miR-548ar-3p hsa-miR-574-5p hsa-miR-7854-3p hsa-miR-4310 hsa-miR-7156-3p hsa-miR-3927-3p hsa-miR-384 hsa-miR-6800-5p hsa-miR-6516-5p hsa-miR-5692b hsa-miR-548a-3p hsa-miR-23b-3p
